cAMP-dependent protein kinase inhibitor activity
Drosophila melanogaster, Gene Ontology annotations

Binds to and stops, prevents or reduces the activity of a cAMP-dependent protein kinase.

Identifier: GO:0004862
Parent terms: is a cAMP-dependent protein kinase regulator activity; is a protein serine/threonine kinase inhibitor activity
Aspect: molecular function
Evidence codes: IBA biological aspect of ancestor; IDA direct assay

Genes annotated directly (3):
- Pka-R1 (Protein kinase, cAMP-dependent, regulatory subunit type 1): enables, IBA
- Pka-R2 (Protein kinase, cAMP-dependent, regulatory subunit type 2): enables, IBA
- sws (swiss cheese): enables, IDA (has input Pka-C3) PMID:18945896
